# Red blood cell (erythrocyte), Airway

Organism: Homo sapiens
Source: CellMarker 2.0
Tissue: Airway
Condition: normal

Marker genes (3):
- HBA1 (hemoglobin subunit alpha 1): experiment (PMID 33765436)
- HBA2 (hemoglobin subunit alpha 2): experiment (PMID 33765436)
- HBB (hemoglobin subunit beta): experiment (PMID 33765436)

Cell Ontology: CL:0000232
Papers: Longitudinal profiling of respiratory and systemic immune responses reveals myeloid cell-driven lung inflammation in severe COVID-19. Immunity 2021 (PMID 33765436)
